# endoplasmic reticulum-Golgi intermediate compartment membrane

Organism: Homo sapiens
Source: miEAA, miRPathDB GO Cellular component mature

microRNAs (5):
- hsa-miR-25-3p
- hsa-miR-4425
- hsa-miR-4648
- hsa-miR-601
- hsa-miR-6165
